RNF213 (Homo sapiens): relations recorded in curated interaction databases

RNF213 interacts with AHNAK2 (IntAct/BioGRID) [PMID 30833792]; AR (BioGRID) [PMID 32814769]; ATG5 (BioGRID) [PMID 33024031]; ATOH1 (BioGRID) [PMID 27542412]; ATP1A1 (BioGRID) [PMID 35681168]; AURKB (BioGRID) [PMID 31586073]; BAG5 (BioGRID) [PMID 32850835]; BRD4 (BioGRID) [PMID 32416067]; BSG (BioGRID) [PMID 33961781]; C19orf38 (BioGRID) [PMID 33961781]; C5AR1 (BioGRID) [PMID 33961781]; CBX2 (IntAct/BioGRID) [PMID 21282530]; CBX4 (BioGRID) [PMID 21282530]; CBX6 (BioGRID) [PMID 21282530]; CCNF (BioGRID) [PMID 36114006]; CD244 (IntAct/BioGRID) [PMID 26186194, 28514442, 33961781]; CD40 (BioGRID) [PMID 33961781]; CEBPD (BioGRID) [PMID 30833792]; CFTR (IntAct) [PMID 26618866]; CHMP4C (BioGRID) [PMID 31586073]; CIT (BioGRID) [PMID 31586073]; CLEC4A (BioGRID) [PMID 33961781]; COP1 (BioGRID) [PMID 37689310]; COPE (IntAct/BioGRID) [PMID 30833792]; CPNE8 (IntAct/BioGRID) [PMID 30833792].
RNF213 interacts with CTDP1 (IntAct/BioGRID) [PMID 31240132]; CUL4A (BioGRID) [PMID 32235678]; CYLD (BioGRID) [PMID 27591049]; DLK2 (IntAct/BioGRID) [PMID 28514442, 33961781]; EFNB1 (BioGRID) [PMID 33961781]; EGFR (BioGRID) [PMID 23956138]; ELOB (IntAct/BioGRID) [PMID 30833792]; ESR2 (BioGRID) [PMID 29509190]; FAM174A (BioGRID) [PMID 33961781]; FBXW7 (BioGRID) [PMID 33658012]; FFAR1 (BioGRID) [PMID 33961781]; FIS1 (BioGRID) [PMID 32877691]; FLT1 (IntAct/BioGRID) [PMID 35384245]; FLT3 (IntAct/BioGRID) [PMID 35384245]; FPR1 (BioGRID) [PMID 33961781]; GAN (BioGRID) [PMID 26460568]; GCGR (BioGRID) [PMID 33961781]; GLMN (BioGRID) [PMID 35831314]; GLUD1 (BioGRID) [PMID 34269483]; GNB1 (IntAct/BioGRID) [PMID 30833792]; GNB2 (BioGRID) [PMID 37689310]; GOLGA2 (IntAct/BioGRID) [PMID 25416956]; GPR17 (BioGRID) [PMID 33961781]; GPR182 (BioGRID) [PMID 33961781]; GPR45 (BioGRID) [PMID 33961781].
RNF213 interacts with GSPT1 (BioGRID) [PMID 35831314]; GTSE1 (IntAct/BioGRID) [PMID 30833792]; H1-1 (IntAct/BioGRID) [PMID 30021884]; HCST (BioGRID) [PMID 33961781]; HLA-B (BioGRID) [PMID 33961781]; HLA-C (IntAct/BioGRID) [PMID 17353931, 33961781]; HNRNPK (BioGRID) [PMID 28276505]; HNRNPL (BioGRID) [PMID 28611215]; HS2ST1 (BioGRID) [PMID 33961781]; HSPA1A (BioGRID) [PMID 32687490]; HSPA1B (BioGRID) [PMID 32687490]; HSPA4L (BioGRID) [PMID 35831314]; HSPA7 (BioGRID) [PMID 32687490]; IFI16 (BioGRID) [PMID 25693804]; IGF1R (IntAct/BioGRID) [PMID 35384245]; IGHM (BioGRID) [PMID 33961781]; ISG15 (BioGRID) [PMID 34599178]; ITPR3 (BioGRID) [PMID 28276505]; KIF14 (BioGRID) [PMID 31586073]; KRT40 (IntAct/BioGRID) [PMID 25416956]; LAMP3 (IntAct/BioGRID) [PMID 28514442, 33961781]; LMNA (IntAct/BioGRID) [PMID 30833792]; LYAR (BioGRID) [PMID 28276505]; MCM2 (BioGRID) [PMID 25963833]; MCRS1 (IntAct) [PMID 17353931].
RNF213 interacts with MFSD4A (BioGRID) [PMID 33961781]; MGARP (BioGRID) [PMID 33961781]; MRPL50 (IntAct/BioGRID) [PMID 26496610]; MTDH (BioGRID) [PMID 22199357]; NOLC1 (IntAct/BioGRID) [PMID 30833792]; NPDC1 (BioGRID) [PMID 33961781]; NPTN (BioGRID) [PMID 33961781]; NUDCD1 (IntAct) [PMID 29021621]; OCIAD1 (BioGRID) [PMID 32877691]; OGA (BioGRID) [PMID 35831314]; OPALIN (BioGRID) [PMID 33961781]; OSBP (BioGRID) [PMID 35831314]; OSTM1 (BioGRID) [PMID 33961781]; PIP4P1 (BioGRID) [PMID 33961781]; PLAC9 (IntAct/BioGRID) [PMID 21988832]; PLOD2 (IntAct/BioGRID) [PMID 30833792]; POLR1D (BioGRID) [PMID 35271311]; PPP1CB (BioGRID) [PMID 35831314]; PPP3CA (BioGRID) [PMID 35831314]; PRKN (BioGRID) [PMID 35256949]; PTPN1 (IntAct/BioGRID) [PMID 26496610, 27880917, 32877691]; REL (IntAct/BioGRID) [PMID 25416956]; RELT (BioGRID) [PMID 33961781]; RHOBTB1 (BioGRID) [PMID 31871319]; RNASEH2B (IntAct/BioGRID) [PMID 26496610].
RNF213 interacts with RNF123 (BioGRID) [PMID 29676528]; RPS12 (IntAct/BioGRID) [PMID 30833792]; RUFY1 (BioGRID) [PMID 36282215]; SCN2B (IntAct/BioGRID) [PMID 26186194, 28514442, 33961781]; SCRIB (IntAct/BioGRID) [PMID 30833792]; SDC2 (IntAct/BioGRID) [PMID 28514442, 33961781]; SGCA (BioGRID) [PMID 33961781]; SH2D3C (IntAct/BioGRID) [PMID 31980649]; SIGLECL1 (IntAct/BioGRID) [PMID 28514442, 33961781]; SLC35G1 (BioGRID) [PMID 33961781]; SLFN11 (BioGRID) [PMID 33536335]; SMTN (IntAct/BioGRID) [PMID 30833792]; SNRPD2 (IntAct/BioGRID) [PMID 30833792]; SRPRA (BioGRID) [PMID 30833792]; STK16 (BioGRID) [PMID 33961781]; SUMO2 (BioGRID) [PMID 32786267]; TACSTD2 (BioGRID) [PMID 33961781]; TGOLN2 (BioGRID) [PMID 35696571]; TMEM9B (BioGRID) [PMID 33961781]; TPM2 (IntAct/BioGRID) [PMID 30833792]; TRIM23 (IntAct/BioGRID) [PMID 25416956, 35844135]; TRIM27 (IntAct/BioGRID) [PMID 25416956]; TRIM66 (BioGRID) [PMID 31753913]; TRIM67 (BioGRID) [PMID 36215168]; TRIP6 (IntAct/BioGRID) [PMID 25416956].
RNF213 interacts with UACA (IntAct/BioGRID) [PMID 30833792]; UBC (BioGRID) [PMID 16196087, 34599178]; UBE2D2 (BioGRID) [PMID 29643511]; UBE2D3 (BioGRID) [PMID 32573437]; UBE2K (IntAct/BioGRID) [PMID 26496610, 34269483]; UBE2L3 (BioGRID) [PMID 29643511, 32573437]; UBE2M (BioGRID) [PMID 28581483]; UBE2N (BioGRID) [PMID 33842849]; UBE2U (BioGRID) [PMID 33842849]; UBXN11 (IntAct/BioGRID) [PMID 25416956]; UNC93B1 (IntAct/BioGRID) [PMID 30833792]; UPK2 (BioGRID) [PMID 33961781]; USP15 (BioGRID) [PMID 28276505]; USP48 (BioGRID) [PMID 35831314]; VIRMA (BioGRID) [PMID 29507755]; VSIG4 (BioGRID) [PMID 33961781]; ZRANB1 (BioGRID) [PMID 35944360].